Set: PMC10352551-ACEL-22-e13861-s001.pdf-12-MYC MYC
Species: Homo sapiens
Database: Enrichr library Rummagene transcription factors
Study: PMC10352551
Set type: gene sets mined from supplementary tables of open-access papers
Resource: https://rummagene.com/

Genes (37):
- MLXIPL (MLX interacting protein like)
- PFKM (phosphofructokinase, muscle)
- AK2 (adenylate kinase 2)
- NPY (neuropeptide Y)
- HSPA2 (heat shock protein family A (Hsp70) member 2)
- NDUFA10 (NADH:ubiquinone oxidoreductase subunit A10)
- COX4I2 (cytochrome c oxidase subunit 4I2)
- HK3 (hexokinase 3)
- PMPCB (peptidase, mitochondrial processing subunit beta)
- ATP7A (ATPase copper transporting alpha)
- NDUFV3 (NADH:ubiquinone oxidoreductase subunit V3)
- PFKFB1 (6-phosphofructo-2-kinase/fructose-2,6-biphosphatase 1)
- CRH (corticotropin releasing hormone)
- NDUFV2 (NADH:ubiquinone oxidoreductase core subunit V2)
- ARNT (aryl hydrocarbon receptor nuclear translocator)
- APOC3 (apolipoprotein C3)
- DNAJC15 (DnaJ heat shock protein family (Hsp40) member C15)
- UQCRB (ubiquinol-cytochrome c reductase binding protein)
- SDHAF2 (succinate dehydrogenase complex assembly factor 2)
- COX8C (cytochrome c oxidase subunit 8C)
- PPARD (peroxisome proliferator activated receptor delta)
- FKBP5 (FKBP prolyl isomerase 5)
- PPARA (peroxisome proliferator activated receptor alpha)
- NR3C2 (nuclear receptor subfamily 3 group C member 2)
- PRKAA1 (protein kinase AMP-activated catalytic subunit alpha 1)
- NDUFS4 (NADH:ubiquinone oxidoreductase subunit S4)
- PFKFB2 (6-phosphofructo-2-kinase/fructose-2,6-biphosphatase 2)
- COQ9 (coenzyme Q9)
- PPIF (peptidylprolyl isomerase F)
- NR3C1 (nuclear receptor subfamily 3 group C member 1)
- RXRA (retinoid X receptor alpha)
- NDUFA2 (NADH:ubiquinone oxidoreductase subunit A2)
- NDUFA3 (NADH:ubiquinone oxidoreductase subunit A3)
- P2RX7 (purinergic receptor P2X 7)
- GPR37 (G protein-coupled receptor 37)
- PPARG (peroxisome proliferator activated receptor gamma)
- HIF1A (hypoxia inducible factor 1 subunit alpha)
